# Ocular Hypertension

Organism: Homo sapiens
Source: Harmonizome dataset HuGE Navigator Gene-Phenotype Associations
Set type: phenotype
Association: gene-phenotype associations by automated GWAS curation
Measurement: genetic association by text-mining

Genes (31):
ACE, BMP4, CCL2, CCL5, CCR5, CDH1, CDKN1A, CYP1B1, CYP2D6, FKBP4, FOXC1, GSTM1, GSTT1, IL1A, IL1B, LMX1B, LOXL1, MTHFR, MYOC, NOS3, NR3C1, OLFM2, OPA1, OPTN, PTGFR,
SLCO2A1, SRSF3, TGFB2, TNF, TP53, WDR36
